# nasal cartilage

Organism: Mus musculus
Source: Alliance of Genome Resources curated wild-type expression
Aspect: anatomical structure

Genes expressed here (18):
- Becn1 (beclin 1, autophagy related): (TS24, immunohistochemistry) PMID:23793984
- Bmp5 (bone morphogenetic protein 5): (TS22, RNA in situ) PMID:9475750
- Bnc2 (basonuclin zinc finger protein 2): (TS24, knock-in reporter) PMID:19706529
- Cdh11 (cadherin 11): (TS27, RNA in situ) PMID:17278136
- Col27a1 (collagen, type XXVII, alpha 1): (TS26, RNA in situ) PMID:12766169
- Fgfrl1 (fibroblast growth factor receptor-like 1): (TS25, RNA in situ) PMID:12813049
- H13 (histocompatibility 13): (TS23, RNA in situ) PMID:24063864
- Irf6 (interferon regulatory factor 6): (TS26, immunohistochemistry) PMID:30684382
- Lrrk2 (leucine-rich repeat kinase 2): (TS22, RNA in situ) PMID:23675505
- Mc1r (melanocortin 1 receptor): (TS25, RNA in situ) PMID:29316344
- Mcts2 (malignant T cell amplified sequence 2): (TS23, RNA in situ) PMID:24063864
- Mmp13 (matrix metallopeptidase 13): (TS25, immunohistochemistry) PMID:16636074
- Runx2 (runt related transcription factor 2): (TS25, immunohistochemistry) PMID:16636074
- S1pr3 (sphingosine-1-phosphate receptor 3): (TS22, RNA in situ) PMID:9931453
- Sox9 (SRY (sex determining region Y)-box 9): (TS24, immunohistochemistry) PMID:41850652
- Tgm2 (transglutaminase 2, C polypeptide): (TS26, immunohistochemistry) PMID:23896968; (TS27, immunohistochemistry) PMID:23896968; 2 more
- Thbd (thrombomodulin): (TS24, immunohistochemistry) PMID:28306049
- Zeb1 (zinc finger E-box binding homeobox 1): (TS24, immunohistochemistry) PMID:18192284

Further genes annotated to more specific terms (33):
- Nr2c1 (nuclear receptor subfamily 2, group C, member 1)
- Epha6 (Eph receptor A6)
- Dkkl1 (dickkopf-like 1)
- Tfap2b (transcription factor AP-2 beta)
- Htr2b (5-hydroxytryptamine (serotonin) receptor 2B)
- Sox10 (SRY (sex determining region Y)-box 10)
- Snorc (secondary ossification center associated regulator of chondrocyte maturation)
- Moxd1 (monooxygenase, DBH-like 1)
- Alx1 (ALX homeobox 1)
- Mllt3 (myeloid/lymphoid or mixed-lineage leukemia; translocated to, 3)
- Htra1 (HtrA serine peptidase 1)
- Pdgfra (platelet derived growth factor receptor, alpha polypeptide)
- Clec3a (C-type lectin domain family 3, member a)
- Penk (preproenkephalin)
- Tgfb3 (transforming growth factor, beta 3)
- Adamtsl5 (ADAMTS-like 5)
- Rxrg (retinoid X receptor gamma)
- Mki67 (antigen identified by monoclonal antibody Ki 67)
- Egr1 (early growth response 1)
- Htr2a (5-hydroxytryptamine (serotonin) receptor 2A)
- Edil3 (EGF-like repeats and discoidin I-like domains 3)
- Trpv4 (transient receptor potential cation channel, subfamily V, member 4)
- Crispld1 (cysteine-rich secretory protein LCCL domain containing 1)
- Memo1 (mediator of cell motility 1)
- Lgals1 (lectin, galactose binding, soluble 1)
- Creb1 (cAMP responsive element binding protein 1)
- Sema6a (sema domain, transmembrane domain (TM), and cytoplasmic domain, (semaphorin) 6A)
- Eps8 (EGFR pathway substrate 8)
- Hmga2 (high mobility group AT-hook 2)
- Id3 (inhibitor of DNA binding 3)
- Comp (cartilage oligomeric matrix protein)
- Rufy2 (RUN and FYVE domain-containing 2)
- Fgfr2 (fibroblast growth factor receptor 2)

Identifier: EMAPA:37681
Parent terms: is a sensory organ cartilage; part of nose
Child terms with annotated genes: nasal septum cartilage (34)
